Gene list: myositis
Species: Mus musculus (genes given as human orthologs)
Database: Harmonizome dataset MPO Gene-Phenotype Associations
Description: An inflammatory process affecting the skeletal muscles. Causes include infections, injuries, and autoimmune disorders.. Inflammation of a muscle or muscle tissue. (Experimental Factor Ontology, EFO_0000783)
Link: http://www.informatics.jax.org/searches/Phat.cgi?id=MP:0004510
Set type: phenotype
Association: gene-phenotype associations from phenotyping studies of knockout mice
Measurement: association by various assays depending on phenotype

Genes (17):
- TREX1 (three prime repair exonuclease 1)
- RELB (RELB proto-oncogene, NF-kB subunit)
- COL13A1 (collagen type XIII alpha 1 chain)
- LARGE1 (LARGE xylosyl- and glucuronyltransferase 1)
- SH3BP2 (SH3 domain binding protein 2)
- SOCS1 (suppressor of cytokine signaling 1)
- TTN (titin)
- PAX7 (paired box 7)
- MYH4 (myosin heavy chain 4)
- APP (amyloid beta precursor protein)
- SYT7 (synaptotagmin 7)
- SGCB (sarcoglycan beta)
- RELA (RELA proto-oncogene, NF-kB subunit)
- CEBPB (CCAAT enhancer binding protein beta)
- TGFB1 (transforming growth factor beta 1)
- ITGB3 (integrin subunit beta 3)
- LAMA2 (laminin subunit alpha 2)
